# ZNF574 (zinc finger protein 574)

Organism: Homo sapiens
Source: ChEA3, ARCHS4 co-expression library
Content: the 300 genes whose expression follows the factor's most closely across public RNA-seq samples

Co-expressed genes (300):
EIF4A3, RBM14, RNPS1, GRWD1, PPP2R1A, RBM42, MAF1, SLC3A2, NUBP2, SMARCB1, PUF60, KEAP1, ACTL8, FOXR1, ZC3H3, PPRC1, MLF2, NLRP13, ADRM1, SNRPB, WDR18, NLRP4, SGTA, POLD2, ZP2,
PRMT1, JPT1, MAP1S, SF3B4, EXOSC4, HSF1, ATAT1, TACC3, NLRP9, ACTB, CHERP, DDX39A, NCAPH2, MRPS2, PADI6, MRPL12, MED16, RAVER1, FARSA, TUBB8B, IGHEP1, RRP7A, HSPBP1, SNAPC2, WDR45B,
PKMYT1, ARC, SNRPA, TUBB8P9, ZP4, ARF1, TUBB2A, CLPP, COPE, NUP62, NLE1, SMG8, ISYNA1, TSSC4, ACCSL, RNF126, GDF9, AAMP, KHDC3L, MRPL38, TUBBP5, TMEM115, TUBB7P, TRMT2A, SOX15,
PAFAH1B3, SF3A2, RUVBL2, DPPA3, CDCA4, POP7, CCDC124, ATP5F1B, NOC4L, IRF2BP1, EGLN2, NOP2, NR1H2, ZSCAN5B, USP11, TUBB8P10, RTP2, ZNF581, FAM90A14, CCDC86, ZP3, PRPF31, TBCB, RPL18, CDCA5,
SLC75A1, THOC3, MAD2L2, TUBB2BP1, MRPL4, DNMT1, GTF3C5, RRP9, BMP15, TRIM28, CHMP1A, DHX30, ZBTB45, YTHDF2, BPIFB5P, LYPLA2, FAM90A18, FAM90A19, DOHH, MIF, TELO2, KPNA7, TUBB8P7, MRPS26, IZUMO1R,
PPP4C, PPP2CA, TAF6, KATNB1, FIGLA, HCFC1, SLC25A6, XAB2, FAM90A3, ARID5A, PRAMEF19, POLDIP3, ZNF687, DUS3L, SCAND1, TBC1D10A, TPRX2, TUBB4B, GEMIN5, UBE2J2, SHISA5, RRP1, ZNF296, KIF22, ZAR1L,
ELOF1, IMP3, RPL8, MLST8, TMEM201, MIIP, PRAMEF4, MRPL28, SIVA1, UNG, ARMC6, NUDC, BRPF1, LRWD1, PRCC, TRMT61A, PCIF1, PSMD2, DEDD2, CFL1, DDX54, KHDC1P1, APEX1, CCR7, SERTAD3,
SUV39H1, EIF4A3P1, FLYWCH2, PRAMEF15, BOP1, PRAMEF18, SLC39A3, PRAMEF25, PLK1, ROCK2, AEN, HNRNPA1P8, SPSB3, THOP1, HASPIN, TBCC, TRAF2, CDC20, ARHGEF12, JUNB, RALY, PPP1R35, INTS11, RPS5, RHBDD3,
EIF3G, INTS5, OR10AH1P, ARMC5, CHAF1A, MED25, DPPA3P2, OR8G5, TICRR, MRPS34, DUXA, OOEP, FAM220A, PARL, ARL4D, DPF2, UBALD1, KCTD5, EEFSEC, CTU2, HPS6, FAM90A5, CCDC97, UBC, GEM,
ACD, YJU2, ERBIN, RPUSD2, RNF26, TPRX1, BOD1, PNMA1, GPS1, EIF1, BYSL, UQCRB, POLRMT, CDT1, POLD1, LMAN2, DCAF15, RNH1, GEMIN4, TUFM, ZNF668, SPATA2, RPUSD1, HGS, DTX2,
EHMT2, ADAD1, MACROH2A2, PRAMEF6, UBE2I, YWHAQ, PCBP1, CEP131, WEE2, NXT1, TERF2IP, AXIN1, ERF, TM9SF3, CFAP58, TUBB, CHTOP, MAGED2, TBL3, MCM5, STRN4, NLRP5, PROSER1, TRAPPC2P7, MCRIP1,
RPS15, MCRS1, RRS1, EIF4H, TPRXL, SIGMAR1, TMUB1, DPPA5, RPS19BP1, SSNA1, CCT2, ZFPL1, ZNF274, NOC2L, RAB11B, UBA1, SHARPIN, GET4, REEP4, COASY, SPNS1, RHOT2, DUX4L37, DYNC2I2, VPS51
